# autosomal dominant intellectual developmental disorder 1

Organism: Danio rerio
Source: Alliance of Genome Resources disease annotations
Evidence codes: IEA electronic annotation

An autosomal dominant intellectual developmental disorder that has material basis in an autosomal dominant mutation of the MBD5 gene on chromosome 2q23.1.

Associated genes (1):
- mbd5 (methyl-CpG binding domain protein 5): implicated via orthology, IEA based on MBD5 (Hsa)

Identifier: DOID:0070031
Synonyms: autosomal dominant mental retardation 1; autosomal dominant non-syndromic intellectual disability 1; intellectual disability, autosomal dominant 1; MBD5 associated neurodevelopmental disorder; MBD5-related condition; MRD1
Parent terms: is a autosomal dominant intellectual developmental disorder
